Organism: Bos taurus
Source: Gene Ontology annotations
Aspect: biological process
Evidence codes: IEA electronic annotation

Genes annotated directly (1):
- PIWIL1 (piwi like RNA-mediated gene silencing 1): involved in, IEA

GO term: primary piRNA processing
The process involved in converting precursor piRNAs into non-overlapping, contiguous primary piRNAs (approximately 24-30-nt piRNAs with a preference for a 5' uridine (U) via the endonucleolytic activity of cytosolic PIWI. This may include pre-piRNA maturation of 3' ends by trimming and 2'-O-methylation.
Identifier: GO:0140990
Parent terms: is a piRNA processing
